Dentin dysplasia
Homo sapiens, Human Phenotype Ontology gene annotations

This is a bundled term as dentin dysplasia is composed of short roots with pointed ends and taurodontism and intrapulpal calcifications.

Identifier: HP:0033784
Parent terms: is a Abnormal dentin morphology

Genes with this phenotype in their diseases (2):
- SSUH2 (ssu-2 homolog): dentin dysplasia type IC (OMIM:621559)
- VPS4B (vacuolar protein sorting 4 homolog B): dentin dysplasia type IB (OMIM:621440)
